Sulfobromophthalein
Homo sapiens, Harmonizome dataset CTD Gene-Chemical Interactions

Link: http://ctdbase.org/detail.go?type=chem&acc=D013448
Set type: chemical
Association: gene-chemical associations by manual literature curation
Measurement: association by literature curation

Genes (19):
- ABCB4 (ATP binding cassette subfamily B member 4)
- ABCC2 (ATP binding cassette subfamily C member 2)
- GSTA1 (glutathione S-transferase alpha 1)
- GSTA3 (glutathione S-transferase alpha 3)
- GSTM2 (glutathione S-transferase mu 2)
- HGF (hepatocyte growth factor)
- IFNG (interferon gamma)
- IL12B (interleukin 12B)
- KEAP1 (kelch like ECH associated protein 1)
- NFE2L2 (NFE2 like bZIP transcription factor 2)
- SLC19A1 (solute carrier family 19 member 1)
- SLC22A11 (solute carrier family 22 member 11)
- SLC22A6 (solute carrier family 22 member 6)
- SLC22A7 (solute carrier family 22 member 7)
- SLC22A8 (solute carrier family 22 member 8)
- SLC46A1 (solute carrier family 46 member 1)
- SLCO1B1 (solute carrier organic anion transporter family member 1B1)
- SLCO1B3 (solute carrier organic anion transporter family member 1B3)
- SLCO2B1 (solute carrier organic anion transporter family member 2B1)
